muscle filament sliding
Bos taurus, Gene Ontology annotations

The sliding of actin thin filaments and myosin thick filaments past each other in muscle contraction. This involves a process of interaction of myosin located on a thick filament with actin located on a thin filament. During this process ATP is split and forces are generated.

Identifier: GO:0030049
Parent terms: is a actin-myosin filament sliding; part of muscle contraction
Aspect: biological process
Evidence codes: IBA biological aspect of ancestor; IEA electronic annotation

Genes annotated directly (1):
- MYH7 (myosin heavy chain 7): involved in, IBA; IEA
